Organism: Bos taurus
Source: Gene Ontology annotations
Aspect: biological process
Further genes annotated only to more specific terms: 672
Evidence codes: IBA biological aspect of ancestor; IEA electronic annotation; NAS non-traceable author statement

Genes annotated directly: involved in, IEA (17):
- LTBP3 (latent transforming growth factor beta binding protein 3)
- PTBP3 (polypyrimidine tract binding protein 3)
- FGFR2 (fibroblast growth factor receptor 2)
- ABL1 (ABL proto-oncogene 1, non-receptor tyrosine kinase)
- NOTCH4 (notch receptor 4)
- SIK1 (salt inducible kinase 1)
- CCN4 (cellular communication network factor 4)
- ZBTB16 (zinc finger and BTB domain containing 16)
- KLF4 (KLF transcription factor 4)
- KAT8 (lysine acetyltransferase 8)
- TCFL5 (transcription factor like 5)
- FRZB (frizzled related protein)
- PTK2 (protein tyrosine kinase 2)
- GDNF
- PTEN (phosphatase and tensin homolog)
- CHD5 (chromodomain helicase DNA binding protein 5)
- TNR (tenascin R)

Genes annotated directly: involved in, IBA (5):
BCL6, PTBP1, CEBPB, CEBPD, LIF

Complexes and other annotated entities (1):
- Tenascin-X complex: involved in, NAS PMID:25793578

GO term: regulation of cell differentiation
Any process that modulates the frequency, rate or extent of cell differentiation, the process in which relatively unspecialized cells acquire specialized structural and functional features.
Identifier: GO:0045595
Parent terms: is a regulation of developmental process; is a regulation of cellular process
Regulates: regulates cell differentiation
Child terms with annotated genes: regulation of epithelial to mesenchymal transition (59); regulation of macrophage derived foam cell differentiation (9); regulation of epithelial cell differentiation (71); regulation of chondrocyte differentiation (20); negative regulation of cell differentiation (271); positive regulation of cell differentiation (374); regulation of fat cell differentiation (61); regulation of myoblast differentiation (27); regulation of neuron differentiation (51); regulation of osteoblast differentiation (56); regulation of glial cell differentiation (20); regulation of timing of cell differentiation (1); regulation of pigment cell differentiation (1); regulation of muscle cell differentiation (55); regulation of cell development (319); regulation of cell differentiation involved in embryonic placenta development (1); regulation of cardiac endothelial to mesenchymal transition (1); regulation of hematopoietic progenitor cell differentiation (20); regulation of endodermal cell differentiation (5); regulation of transdifferentiation (1); regulation of myofibroblast differentiation (3); regulation of cardiocyte differentiation (17); regulation of mesodermal cell differentiation (3); regulation of stem cell differentiation (30); regulation of skeletal muscle cell differentiation (10); regulation of tendon cell differentiation (1); regulation of vasculogenesis (9)
